# Niemann-Pick Disease, Type B

Organism: Homo sapiens
Source: DisGeNET, all sources
Class: Disease or Syndrome

Score 0.3 or more (1):
SMPD1

Score below 0.1, mostly text-mined (8):
- ABCA1 (ATP binding cassette subfamily A member 1)
- CHIT1 (chitinase 1)
- ICAM1 (intercellular adhesion molecule 1)
- IGF1 (insulin like growth factor 1)
- CCL18 (C-C motif chemokine ligand 18)
- GULP1 (GULP PTB domain containing engulfment adaptor 1)
- NPB (neuropeptide B)
- H19 (H19 imprinted maternally expressed transcript)

UMLS: C0268243
